Organism: Homo sapiens
Source: Enrichr library Rare Diseases AutoRIF ARCHS4 Predictions
Set type: genes associated with a disease
Resource: https://amp.pharm.mssm.edu/geneshot/

Genes (200):
TRIM29, FLNB, EFNB2, DDB1, ENDOU, ADGRF5, CRYBG2, MCM7, ITGA9, EIF4G1, ADAMTS9, PDIA4, SEMA3F, TMPO, CERS3, RREB1, EVPL, POLE, RNF169, CAPNS2, SDC1, ANLN, PSG3, PPL, ATAD2,
MPRIP, DOCK6, CAPRIN1, GANAB, DAG1, DSG1, PAPPA2, URB1, PSG11, EPAS1, TEK, KIAA1671, RTKN, PSG6, FLT4, DIDO1, GRHL3, CYP26B1, CLDN1, CKAP5, NDST1, PSG8, CDC42BPB, NSD1, GPR78,
SRCAP, DIP2B, EGFL7, ADAM12, MCAM, LRRC8A, DSC3, KIF5B, LIFR, GATA4, CTNND1, CALR, ADAM15, PLXNB3, JUP, NUP205, RHOB, HSD3B1, TASOR2, CSH1, PERP, PTBP1, AMOTL1, RPTOR, NUP153,
TANC1, CANX, IPO7, PAPPA, MCM3, GCN1, MCM4, PCDH12, STRN, CDH5, PSG1, SUPT6H, ILF3, DOCK1, PRRC2A, GJA4, ZFP91, HCFC1, DACT2, SMG5, VCP, UNC5B, DOCK9, XPOT, KDM5C,
TJP1, CD93, ACLY, TOPBP1, EIF4H, PLVAP, RAI1, ADGRL4, DSP, POM121, FLT1, IFFO2, NCAPD3, ESYT2, SERPINB13, HNRNPU, ERF, SCARB1, GTF3C1, INCENP, TPX2, PKP4, SPNS2, TRPV6, CLUH,
VANGL1, YES1, CLTC, MTOR, ESPL1, DYNC1H1, CNOT12, JAG2, HDLBP, UBR4, ACACA, TRIO, SASH1, DAB2IP, FKBP4, AFAP1L1, HR, MDN1, PLXND1, RASIP1, AC255361.1, SMC4, LYVE1, PSG9, PAGE4,
TAOK2, NECTIN1, SLK, ESAM, SF3B3, LRRC59, BCL6B, PIEZO1, INTS1, EPHB4, PPRC1, TIE1, EIF3B, CSHL1, RAD23B, ABL1, COBLL1, MYBBP1A, MMRN2, GH2, HSPG2, SEC16A, CSH2, HUWE1, CNOT1,
EIF3C, TRRAP, LRPPRC, PRPF8, HNRNPUL1, SPTBN1, APLN, BLTP2, DIPK2B, COL4A2, IQGAP3, PSG4, NUMA1, ASPM, GTF2I, AFF1, CLEC14A, LARP1, KTN1, MCM2, PTPN11, TICRR, COL4A1, DLL4, PRKDC

Gene list: Angiosarcoma of the breast
